Organism: Danio rerio
Source: FishEnrichr library GO Biological Process GeneRIF Predicted zscore
Set type: genes predicted for the term from their co-expression with genes already linked to it

Genes (98):
akap12b amotl2a apela atp2b1a aurka avd axin1 bmp2b brd2a ccnd1 ccne1 cdc25b cdk9 cdt1 cenpw chd7 cnot8 ctcf cxcr4a cyp26a1 ddx27 ddx39ab dhx16 dkc1 dtl
dvl2 eif4ebp3l elavl1a esco2 etv4 ezh2 fbl fgfr1a foxh1 foxi1 gdf3 gdf9 gpc4 gspt1l hcfc1a hdac1 her5 her7 id1 kri1 lbr leo1 lpar2b mapk14a metap2b
mych ncaph nipblb nolc1 nucleolin nusap1 panx1a pcna pias4a pip5k1aa plrg1 pou5f3 prim1 rac1a rap1aa rarab ror2 ryk sae1 sall4 sfrp1a slc16a1b slc43a1a smad5 smarca4a
smo smyd5 snai1a snu13b snw1 sox11a sox11b sox19a sox3 sp5l ssrp1a stm tbx16 tdgf1 tor1 tp53 ttk uhrf1 vangl2 vgll4l vox vrtn ybx1

Gene set: regulation of skeletal muscle tissue regeneration (GO:0043416)
